PMC5364060-NIHMS808256-supplement-supp table1.xlsx-LG1 Pathways Down - Genes-TNFA Signaling Via NFKB
Homo sapiens, Enrichr library Rummagene signatures

Study: PMC5364060
Set type: gene sets mined from supplementary tables of open-access papers
Resource: https://rummagene.com/

Labelled down (47):
B4GALT1 BTG1 BTG2 BTG3 CCL2 CCL20 CDKN1A CFLAR DNAJB4 DUSP1 DUSP5 EDN1 EFNA1 EIF1 GADD45A GCH1 IER3 IER5 IFIH1 IL15RA JUN JUNB KLF9 LITAF MARCKS
MXD1 NFE2L2 NFIL3 NFKB1 NFKB2 PANX1 PDLIM5 PER1 PNRC1 RELA SERPINB2 SLC16A6 SMAD3 SQSTM1 TIPARP TNF TNFAIP8 TNIP1 TNIP2 TRIB1 TRIP10 TUBB2A
